Set: heart
Species: Homo sapiens
Database: Harmonizome dataset TISSUES Curated Tissue Protein Expression Evidence Scores
Description: 1: A hollow muscular organ of vertebrate animals that by its rhythmic contraction acts as a force pump maintaining the circulation of the blood. 2: A structure in an invertebrate animal functionally analogous to the vertebrate heart. (BRENDA Tissue and Enzyme Source Ontology, BTO_0000562)
Set type: tissue
Association: protein-tissue associations by integrating evidence from manual literature curation
Measurement: association by literature curation

Genes (699):
FAR2, POMP, HECW2, ITGA7, ZSCAN31, PPARG, PRRC1, MED6, CBY1, CDK20, CORIN, TP53INP2, ABLIM2, CDC42EP3, NAP1L3, DEPTOR, UVRAG, NOS2, HPSE2, PPP2CB, COX7C, KCNK2, NDRG1, MB, PRKG2,
UBE2D3, MYLK, NFIC, SYT15, CHRND, CD163L1, ADRA1A, PPP1R12B, ALPK2, COX7A1, PDLIM1, MEOX2, CCL28, IDH2, CELF2, RASD2, MCFD2, CSRP3, UBR1, MAP4, KCNMA1, ACE2, GNAS, POFUT1, MDH1,
NREP, MISO1, GHRL, SH3BGR, ZNF419, SCD5, GATA6, GLRB, MAPKAPK3, ZKSCAN4, CHUK, XIRP1, NDUFB5, TNNC1, LMOD3, THAP6, ERN1, FGF12, RASAL2, KCND1, TRIM55, UCKL1, HSPA4L, IDH3G, KCND3,
TXNDC17, HOPX, CTF1, E2F6, UQCRQ, RPL5, AK9, OTOGL, RBP1, GPAT2, UBE2B, CD74, LIN9, AKAP12, ANKAR, BRWD1, EIF1AY, ECE1, SHROOM4, KCNH2, SLBP, CAVIN4, CXCL17, EIF4A1, APOL2,
ELOA, ATP6V1H, GPR84, PAXBP1, KCNJ2, PCOLCE, EIF2A, SCN5A, BMAL2, TF, CRYAB, TYW3, PDE4DIP, HSPD1, FN1, PPFIA2, SAP30L, PLXDC1, CHORDC1, GGPS1, NDUFA2, MYOF, ADAMTS1, EIF3M, FGA,
TUFM, PPP1R1A, KCNQ1, GJA1, SUPT3H, SULT1C4, LMBRD1, PLA2G2F, NNT, SAMD4B, ZRANB1, FYCO1, PTPA, NUB1, ESM1, SLC29A2, NR1H3, DNASE1L1, ADCY9, RAB6A, XRCC5, HSP90AA1, ADCY5, ITPR2, DMPK,
LRRC10, ADD2, HSPB3, PTPN14, PYDC1, RGL3, CASZ1, NOD1, AP3D1, PRPS1, CCDC47, COX8A, SLC2A11, HYAL1, ZNF211, PPP3CC, JAG2, SLC5A1, SELENBP1, ICAM2, PDE1A, CKMT2, MYOC, UFD1, SOX5,
ZMYM1, SLC24A1, YIPF5, MYOCD, DHRS9, LAMA4, METAP2, KCNJ5, ADH1A, INPP5J, PRKAA2, SLC13A4, UBE2G2, ARL4A, FPR2, ITGA11, PAM, PPP1R1C, ASPSCR1, FXYD1, UBAC1, MAP2K7, ACADM, BPGM, ABRA,
NR4A3, IFITM3, CDC42EP2, VLDLR, ACOT11, PRKRA, ASPN, PER1, TMC3, DOCK5, ZNF841, PALLD, YWHAE, TNFAIP8, ZNF641, SNTA1, NT5C1A, CRIP1, ZNF438, PTX3, TMEM204, MFSD1, FZD4, NDUFB3, SLC8A1,
CNOT2, NRXN3, EPB41L2, FGF16, PROCR, GMEB1, SKIL, ATRIP, SARAF, MEF2D, PGR, ATP5IF1, C14orf180, GSTM1, TGM2, SMYD1, RPL37, TRDMT1, HHATL, WDR6, VAPB, FHL2, EFHD1, ATP2B4, ZNF71,
GET1, ITGB1, PPP1CA, PLTP, LSMEM2, PDLIM7, ARSK, NDST1, CPQ, STX5, CCN2, KCNA7, HHIP, SCFD1, UBE2D2, POLR2E, AFM, PLA2G15, ZNF415, DGKZ, SNX25, MFN1, OBSCN, ITGA2, GCNA,
ANGPTL1, TMEM254, LINC02905, UBE2G1, ANKRD2, DENR, IKBKB, CH25H, CDC5L, TNFAIP1, FLNC, SLC16A11, CACNB2, TACC2, AP3B1, DGKE, PDHB, ATP6V1D, NCOA1, TRIAP1, ADPGK, MYL2, GNS, ATP5F1C, AHCTF1,
FOXD4L1, PPA1, GPRASP1, CHMP3, P2RX3, APOL3, LRR1, APRG1, HEY2, DDR2, SMOC2, LRRFIP1, CDCA8, SDHA, NAA15, IDH3B, CAMK2D, SLC9A1, NDUFA11, SCN7A, LPAR6, HERC6, ZNF425, S100A4, MSTO1,
FLNB, SEPTIN5, GIMAP4, MAP2, PLA2G4E, FADD, GUCY1B2, CHST1, AGAP2, SLC25A3, IL33, FOSL2, CCT7, RXRG, HSPB7, BDH1, MYL7, ESS2, SLC27A4, ADORA1, TTN, MEDAG, PDE4D, ANGPT2, KCNAB1,
BCAT2, ATP5F1A, STYX, FIBP, IRAK2, SOD2, SCAPER, TAFAZZIN, JAG1, GSTA4, CXCR3, ZNF540, COX5A, FUZ, ITGA10, PTAFR, HTR4, RCAN3, CYYR1, NUDC, SLC4A4, BPI, TEAD4, CCL13, FAM9C,
HDAC8, DEFA4, UNC45A, PGD, MYL3, NDRG4, TNNI3, WASHC4, NCKIPSD, KDSR, TNS1, VPS41, PITPNM2, QPCT, KCNE4, SGCA, DTNA, SLC12A9, RRAS2, CSRNP2, STON1-GTF2A1L, EDAR, APCDD1L, ABI1, LANCL3,
OBSL1, S100A1, RHAG, MMRN1, ZNF436, HIF3A, CCL26, LRRC25, CACNB1, APOBEC2, ZNF528, KLF7, KCNE2, RORA, THEM5, ADSS1, MAT2B, SORBS2, HSPBP1, DCAF16, FABP3, PTPN20, GP1BA, ZNF580, CMA1,
CASQ2, MRPL39, AP2M1, FOXD4, VEGFA, SCFD2, CD109, LDAF1, CES1, CDH5, UPF1, POGLUT2, P2RY13, ACE, S100PBP, CHKB, GATA2, PXDNL, NEBL, ICE2, PDE1C, RLIG1, CS, VPS35L, MYBPC3,
THBS4, ATG4C, SMAD7, STUB1, CYCS, PPP1R2, SELE, ABCC8, NR4A1, SLC25A12, LTBP4, CPSF6, CRNKL1, FHL1, FOSL1, AP4E1, MIPOL1, SERPINA12, NMRK2, CACNA1H, KCNIP2, LGMN, GGA1, ALB, XRCC6,
ADORA3, TNNT2, MTIF2, SCN2B, HAX1, FBXO7, ESRRB, PDLIM5, GPAA1, BZW2, SLMAP, CLEC11A, VWF, HSF4, OTOG, COQ9, ISCU, MRPS10, NRDC, NDUFC1, PDLIM3, ADRB2, ACACB, RYR2, PSMD11,
NOTCH4, IDH3A, SCN1B, TIMP4, AADAC, ARL1, SLC17A8, KIF7, ZBTB16, TECRL, NKX2-5, TFF3, PPFIA4, SLC10A7, SFRP1, BCO2, ATP7A, DIAPH1, CAMTA1, ANGPTL2, COQ6, PLIN5, CHST2, PFKFB2, CDKL3,
MAPK12, DAND5, ZNF880, ASPH, VCAM1, EMCN, HMG20B, HERPUD1, LHPP, EIF4A3, RPL39, P4HA3, LIPG, CHPT1, COL5A3, TIMM8B, STON1, FOCAD, DARS1, CRIP2, MEMO1, ABLIM3, TPM1, RAMP2, CD34,
NPEPL1, DPF3, RPL3L, MRPS31, HCN2, KCNK3, RPS27, TXNRD2, SLC4A7, GPR87, GTF2A1L, S1PR1, NDOR1, HTRA3, UBXN7, THBS1, MRPS18B, TOM1, RADIL, MYLK3, TMEM182, FGD6, HDX, SYNPO2L, MLYCD,
AGAP1, GGA3, KCNN2, BCAR3, CXCL12, STOML2, AMD1, IDS, POU5F1, SCARF1, RIPK1, DISC1, HADHB, APOA1, RAB11A, CEP152, ANXA2, DCAF6, TRRAP, ITGB1BP2, KLHL40, ISM2, CRISPLD1, RIPK2, SERPING1,
PYGO1, NDUFA6, ARL14EP, HCN4, TNFAIP2, NXPE3, MED1, COX4I1, PEA15, DGCR8, ARHGAP26, AGAP3, KAT8, UBR5, PCYOX1, PLCE1, TOMM40L, MIB2, MRPS15, PODXL, RCAN1, SYNE1, LAMC1, FKBP1B, TBXA2R,
ID2B, SLC16A1, COX7A2, OXCT1, VCL, PRICKLE3, GAPDH, FBXO9, NSDHL, SIRT6, CREM, UNC45B, CDC50B, UPF2, PNPLA8, PDSS1, SGCE, F13B, XIRP2, JAM2, ATP5PO, HYOU1, HAND1, XIAP, VPS4A,
NR3C2, WDR26, CNN2, RANBP1, MAP7D1, CACNA1C, AFP, KIF20A, ACYP2, TLL1, GCOM1, MLIP, MEF2A, PDE3A, CALCRL, GATA4, PTGS2, SNN, SLC4A3, KCNA5, CHCHD7, IL15, UQCR10, PDIA3, EVC,
CFLAR, POLA2, KCNA4, POLI, TNFRSF25, RABL3, SLC16A12, CSGALNACT2, KCNJ12, APAF1, ZFP28, DMC1, ZUP1, AMT, IFT70B, PPP2R5D, SLC30A5, NLRP10, ARID2, VIPR2, TRIM63, COX7B, CYGB, ERF
